# Geranyl diphosphate

Organism: Homo sapiens
Source: DSigDB
Evidence: text mining of abstracts

Genes named with it (1):
- FES (FES proto-oncogene, tyrosine kinase): PMID 22590971, 20139160, 20801032, 20185304, 24899362, 24847684
